Organism: Xenopus laevis
Source: Gene Ontology annotations
Aspect: biological process
Evidence codes: IMP mutant phenotype

Genes annotated directly (1):
- foxi1.L (forkhead box I1 L homeolog): acts upstream of or within, IMP PMID:15901660

GO term: negative regulation of mesodermal cell fate determination
Any process that stops, prevents, or reduces the frequency, rate or extent of mesoderm cell fate determination.
Identifier: GO:0048335
Synonyms: down regulation of mesodermal cell fate determination; down-regulation of mesodermal cell fate determination; downregulation of mesodermal cell fate determination
Parent terms: is a regulation of mesodermal cell fate determination; is a negative regulation of cell fate determination
Regulates: negatively regulates mesodermal cell fate determination
